# ZNF689 (zinc finger protein 689)

Organism: Homo sapiens
Source: ChEA3, GTEx co-expression library
Content: the 300 genes whose expression follows the factor's most closely across GTEx samples

Co-expressed genes (300):
TESMIN, WDR53, COIL, BRAP, PPM1G, RNF32, DDX20, DRG1, TBL2, KDM4D, CCT6B, NKAPL, BOLL, TSSK4, ADAM32, ZFAND4, FER1L5, PABPC3, MORC2-AS1, SLC9B1, FAM186B, C1orf56, HSF2BP, CCDC87, CT62,
ZNF473, C16orf95, AGBL5, LCA5L, ACR, PPP3R2, TMEM225B, LRRIQ3, HDGFL1, CCDC42, SLCO6A1, PRPS1L1, ATP1A4, HSF5, ADAM30, IL13, C1orf94, KRT18P55, PPP1R2B, EID3, CCDC158, DNAAF8, TMPRSS12, TPD52L3, SAYSD1,
ZPBP, ACRBP, RNF113B, CUL3, RUVBL2, LDHC, ADAM2, RBMXL2, RPL10L, CCDC62, MRGBP, RNF126P1, C2orf42, GLB1L, YBX2, SPATA16, DYDC1, ZNF829, TKTL2, UBE2L5, IQUB, SPESP1, EFCAB5, GKAP1, ADAM18,
KRABD1, CATSPERT, LINC02901, PFN4, ROPN1, LRWD1, PRKACG, PAPOLB, NUP210L, RPGRIP1, GK2, C9orf43, AURKC, SPATA4, SLC6A16, MSL3B, ODF2, ZC3H14, IHO1, CMTM2, CCDC110, TEX56P, SEPTIN12, MAEL, TULP2,
ROPN1L, RSPH6A, FBXO25, BRDT, MROH2B, FAM170A, SHCBP1L, SPATA31G1, SENP1, ADAD1, ZPBP2, ABHD1, TUBG1, GTSF1, PHF7, PDHA2, ZC2HC1C, MCHR2-AS1, SOX30, NUP155, SMG7-AS1, YBX1, PIH1D2, CCDC89, ANKRD7,
WDR87, NDUFV2-AS1, C1orf167, SPINK2, KIF9, REXO5, CCDC83, CHCT1, CCDC136, CFAP184, CATSPERE, TSACC, MEIOC, CATSPER3, KLHL10, RAB11FIP5, MARCHF11, MYADML, LEF1-AS1, SPMIP4, CALR3, SPATA22, TCP11, DEUP1, PIPSL,
BOD1L2, CATSPERG, ROPN1B, TEX30, TBP, GGN, TTC29, INCA1, LINC01191, TTLL13, CETN1, ELP5, LINC00654, LINC00837, SSMEM1, TMEM202, TCP10L, ERICH6, IPO5, BIRC8, SPACA1, TSBP1, SYCP2, MARCHF10, TUBA3C,
POM121L2, DRC10, ZNHIT2, PDZD9, KIF4B, EWSAT1, ACTRT3, BTG4, SPDYA, C22orf23, IZUMO4, MIR663AHG, SPATA24, MGAT4D, DSCR8, FSIP1, ADAM29, DRC5, DCAF1, CFAP206, CATSPERD, FAM228A, CFAP53, COX8C, REC114,
SPA17, RPL39L, SYCE3, C11orf65, SPATA17, PRSS54, FTMT, USP29, DDI1, LINC01304, LINC00301, CATSPERZ, AKAP3, SPATA31F1, ACRV1, LYAR, C16orf90, DNAH8, SFMBT1, TBATA, EFCAB6, SAMD15, ODF4, TERB2, PKDREJ,
CCIN, NT5C1B, ZFP91, ZMYND10, SPATA8, GJA8, RGSL1, CCDC63, RBAKDN, RIBC2, FAM225A, PGK2, ATP8B5P, LYZL2, CCDC169, FAM221B, RNF148, LYZL1, ZC3H11D, TCAM1P, LINC00567, STKLD1, CDKN3, EQTN, TBC1D21,
SIGLECL1, BRWD1-AS2, FAM217A, SAXO1, LINC01210, SUN3, POU5F2, UBE2U, LINC01016, CCDC27, MED26, CNBD2, TTLL5, FNDC11, FBXW5, DAB1-AS1, CIMIP4, LINC01206, CCDC116, CCDC38, MISFA, NUTM1, WDR62, CABYR, CAPN11,
DYNLT2, CATSPER4, C4orf17, PCYT2, FKBP6, TEKT3, SPATA33, LRIT1, LEKR1, ISG20L2, SUN5, POM121L12, PCSK4, FBXO24, AKR1E2, LIAT1, TEKTL1, TSGA13, KIF2B, LINC01872, DNAJC5G, SPATA46, FAM225B, CFAP97D1, CIMIP2A
